Organism: Macaca mulatta
Source: Gene Ontology annotations
Aspect: biological process
Evidence codes: IEA electronic annotation

Genes annotated directly (1):
- ATP1A1 (ATPase Na+/K+ transporting subunit alpha 1): involved in, IEA

GO term: response to glycoside
Any process that results in a change in state or activity of a cell or an organism (in terms of movement, secretion, enzyme production, gene expression, etc.) as a result of a glycoside stimulus.
Identifier: GO:1903416
Parent terms: is a response to oxygen-containing compound
